Relations of Homo sapiens MTUS1 in MSigDB transcription factor motif sets, through Pathway Commons

MTUS1 has its expression controlled by ALX1; ARNT; ESRRA; FOXM1; LEF1; LMO2; MAZ; MECOM; MYC; MYOD1; ONECUT1; PAX4; POU2F1; POU3F2; PRRX2; STAT4; STAT6; TCF3; TRAF4; VSX1; ZEB1; ZIC1; ZIC2; ZIC3.